Organism: Arabidopsis thaliana
Source: Gene Ontology annotations
Aspect: biological process
Evidence codes: IMP mutant phenotype

Genes annotated directly (1):
- AT1G78560 (Sodium Bile acid symporter family): acts upstream of or within, IMP PMID:29382740

GO term: pantothenate import across plasma membrane
The directed movement of pantothenate from outside of a cell, across the plasma membrane and into the cytosol.
Identifier: GO:0098717
Synonyms: pantothenate import into cell
Parent terms: is a pantothenate transmembrane transport; is a import across plasma membrane
